HRAS (Homo sapiens): relations recorded in curated interaction databases (part 2 of 2)

HRAS interacts with NECTIN3 (IntAct) [PMID 30194290]; NEDD8 (BioGRID) [PMID 22939629]; NF1 (IntAct/BioGRID/HPRD) [PMID 8628317, 26635368, 30194290, 30639242, 30655611]; NF2 (IntAct/BioGRID) [PMID 30194290, 30639242]; NGEF (IntAct) [PMID 32814053]; NHERF2 (BioGRID) [PMID 22939629]; NHSL3 (BioGRID) [PMID 30442766, 30639242]; NIBAN2 (BioGRID) [PMID 26721396, 30442766]; NOTCH1 (IntAct/BioGRID) [PMID 30194290, 30442766, 30639242]; NPTN (BioGRID) [PMID 30639242]; NRAS (IntAct/BioGRID) [PMID 30194290, 30655611]; NRK (BioGRID) [PMID 30639242]; NSD3 (IntAct) [PMID 32814053]; NSDHL (IntAct) [PMID 30194290]; NSF (BioGRID) [PMID 30442766]; NTRK3 (IntAct/BioGRID) [PMID 28514442]; NUMB (BioGRID) [PMID 30442766, 30639242]; NUMBL (BioGRID) [PMID 30442766]; NUP155 (IntAct) [PMID 30194290]; OCLN (IntAct/BioGRID) [PMID 30194290, 30639242]; ODAD3 (IntAct) [PMID 32814053]; ODR4 (IntAct) [PMID 30194290]; OIP5 (IntAct) [PMID 32814053]; OLR1 (BioGRID) [PMID 30639242]; OPTN (BioGRID) [PMID 30639242].
HRAS interacts with OR2T10 (BioGRID) [PMID 33961781]; OR52I1 (BioGRID) [PMID 33961781]; OSBPL8 (IntAct) [PMID 30194290]; OTUD3 (BioGRID) [PMID 33961781]; PACSIN3 (BioGRID) [PMID 30639242]; PAK6 (BioGRID) [PMID 30639242]; PALS1 (BioGRID) [PMID 30639242]; PAM16 (BioGRID) [PMID 30639242]; PANX1 (BioGRID) [PMID 30442766, 30639242]; PARD3 (BioGRID) [PMID 30639242]; PARP14 (BioGRID) [PMID 30639242]; PARVA (BioGRID) [PMID 30639242]; PATJ (BioGRID) [PMID 30639242]; PCDH1 (BioGRID) [PMID 30639242]; PCDH7 (IntAct/BioGRID) [PMID 30194290, 30639242]; PCDH9 (IntAct/BioGRID) [PMID 30194290]; PCDHGC3 (IntAct/BioGRID) [PMID 28514442, 32814053]; PDE4D (BioGRID) [PMID 30655611]; PDE6D (BioGRID/HPRD) [PMID 11786539, 11980706]; PDGFB (HPRD) [PMID 10485711]; PDGFRL (IntAct/BioGRID) [PMID 24412244]; PDLIM4 (BioGRID) [PMID 30442766]; PDS5A (IntAct/BioGRID) [PMID 34591612]; PEAK1 (IntAct) [PMID 30194290]; PER1 (IntAct) [PMID 32814053].
HRAS interacts with PHACTR4 (BioGRID) [PMID 30442766, 30639242]; PHB2 (IntAct) [PMID 30194290]; PHF19 (BioGRID) [PMID 26186194]; PHF23 (IntAct) [PMID 32814053]; PHLDA1 (BioGRID) [PMID 30639242]; PHLDB1 (IntAct/BioGRID) [PMID 30194290]; PHLDB2 (IntAct/BioGRID) [PMID 30194290, 30639242]; PI4K2A (BioGRID) [PMID 30655611]; PI4KA (BioGRID) [PMID 30442766, 30639242]; PIGO (BioGRID) [PMID 33961781]; PIK3CA (IntAct/BioGRID/HPRD) [PMID 8665852, 9150145, 10783161, 11313862, 14724584, 24412244]; PIK3CD (IntAct/BioGRID/HPRD) [PMID 9113989, 10922060, 11739523, 22020336]; PIK3CG (BIND/IntAct/BioGRID/HPRD) [PMID 11136978]; PIK3R1 (IntAct/BioGRID/HPRD) [PMID 9150145, 10212255, 11313862, 15021914, 17540175, 20080631 and 2 more]; PIP4P1 (IntAct/BioGRID) [PMID 30194290]; PIP5K1A (IntAct/BioGRID) [PMID 30194290]; PITPNB (IntAct) [PMID 34591642]; PKHD1 (BioGRID) [PMID 30639242]; PKP3 (BioGRID) [PMID 30442766]; PKP4 (IntAct/BioGRID) [PMID 30194290, 30639242]; PLA2G4B (BioGRID) [PMID 30655611]; PLAAT3 (BioGRID) [PMID 24884338]; PLAAT4 (HPRD) [PMID 16005186]; PLCB1 (IntAct/BioGRID) [PMID 30194290, 30639242]; PLCB3 (BioGRID) [PMID 30639242].
HRAS interacts with PLCD1 (BioGRID) [PMID 30442766]; PLCE1 (HPRD) [PMID 11022048, 12444546]; PLCH2 (BioGRID) [PMID 30655611]; PLCL2 (IntAct) [PMID 32814053]; PLCXD2 (IntAct/BioGRID) [PMID 28514442]; PLD3 (IntAct/BioGRID) [PMID 30194290]; PLEC (IntAct) [PMID 34591642]; PLEKHA5 (BioGRID) [PMID 30442766]; PLEKHN1 (BioGRID) [PMID 30639242]; PLEKHO1 (IntAct/BioGRID) [PMID 30194290]; PLK1 (IntAct) [PMID 30194290]; PLLP (BioGRID) [PMID 30639242]; PLSCR1 (IntAct/BioGRID) [PMID 30194290]; PLSCR3 (IntAct/BioGRID) [PMID 30194290, 30639242]; PLSCR4 (BioGRID) [PMID 30639242]; PLXNA1 (IntAct/BioGRID) [PMID 30194290, 30639242]; PLXNA2 (BioGRID) [PMID 30639242]; PLXNB1 (BioGRID) [PMID 30639242]; PMS1 (IntAct/BioGRID) [PMID 28514442]; POR (IntAct) [PMID 30194290]; PPFIA1 (BioGRID) [PMID 30639242]; PPFIBP1 (IntAct/BioGRID) [PMID 30194290, 30639242]; PPFIBP2 (BioGRID) [PMID 30639242]; PPIA (IntAct) [PMID 30194290]; PPIF (IntAct/BioGRID) [PMID 30194290].
HRAS interacts with PPP1R13B (BioGRID) [PMID 21041410]; PPP1R16A (IntAct) [PMID 32814053]; PPP1R37 (BioGRID) [PMID 30639242]; PPP1R7 (IntAct) [PMID 32814053]; PRKAR1A (BioGRID) [PMID 30442766]; PRKCI (BioGRID/HPRD) [PMID 10848576, 30442766]; PRKCZ (HPRD) [PMID 15721486]; PRMT5 (BioGRID) [PMID 30442766]; PRNP (IntAct/BioGRID) [PMID 29791485]; PROM2 (BioGRID) [PMID 30639242]; PRSS50 (IntAct/BioGRID) [PMID 25640309]; PRXL2A (IntAct) [PMID 30194290]; PRXL2B (IntAct/BioGRID) [PMID 26186194, 28514442]; PSD4 (BioGRID) [PMID 30639242]; PSEN1 (IntAct/BioGRID) [PMID 30194290]; PSMB2 (BioGRID) [PMID 22939629]; PSMD5 (BioGRID) [PMID 30442766]; PTAR1 (IntAct) [PMID 30194290]; PTK7 (IntAct/BioGRID) [PMID 30194290]; PTPN1 (IntAct) [PMID 30194290]; PTPN3 (BioGRID) [PMID 30639242]; PTPRA (BioGRID) [PMID 30639242]; PTPRF (BioGRID) [PMID 30639242]; PTPRJ (IntAct/BioGRID) [PMID 24412244, 30639242]; PTPRM (BioGRID) [PMID 30639242].
HRAS interacts with PTTG1IP (BioGRID) [PMID 30639242]; PURA (BioGRID) [PMID 30442762]; PXN (IntAct) [PMID 34591642]; QPCT (BioGRID) [PMID 31534544]; RAB10 (IntAct/BioGRID) [PMID 30194290]; RAB11B (IntAct/BioGRID) [PMID 30194290, 30639242]; RAB13 (IntAct/BioGRID) [PMID 30194290, 30639242]; RAB1A (IntAct/BioGRID) [PMID 30194290, 30639242]; RAB21 (IntAct/BioGRID) [PMID 30194290]; RAB23 (IntAct/BioGRID) [PMID 30194290, 30442762, 30639242]; RAB27A (BioGRID) [PMID 30442766]; RAB27B (BioGRID) [PMID 30639242]; RAB31 (BioGRID) [PMID 30639242]; RAB5A (BioGRID) [PMID 30655611]; RAB5C (BioGRID) [PMID 30655611]; RAB6A (IntAct/BioGRID) [PMID 30194290, 30639242]; RAB7A (BioGRID) [PMID 30639242]; RABAC1 (HPRD) [PMID 11335720]; RABGEF1 (BioGRID) [PMID 20655225]; RABGGTA (BioGRID) [PMID 33961781]; RABGGTB (IntAct/BioGRID) [PMID 26186194, 28514442, 33961781]; RABL3 (IntAct) [PMID 30194290]; RAF1 (BIND/IntAct/DIP/BioGRID/HPRD) [PMID 7523381, 7862125, 7969158, 8332187, 8332195, 8530446 and 49 more]; RALA (IntAct/BioGRID) [PMID 19222999, 30194290, 30639242]; RALB (BioGRID) [PMID 30639242].
HRAS interacts with RALBP1 (IntAct) [PMID 32814053]; RALGAPA1 (BioGRID) [PMID 30639242]; RALGAPA2 (BioGRID) [PMID 30639242]; RALGDS (BIND/IntAct/DIP/BioGRID/HPRD) [PMID 7809086, 7935463, 7972015, 8550624, 9038168, 9150145 and 10 more]; RALGPS2 (IntAct/BioGRID) [PMID 30194290, 30639242]; RAP1A (IntAct) [PMID 12845325, 16698549]; RAP1B (IntAct/HPRD) [PMID 8332187, 11857081, 16316996]; RAP1BL (IntAct) [PMID 30194290]; RAP1GDS1 (IntAct/BioGRID/HPRD) [PMID 11948427, 32296183, 33961781]; RAP2A (IntAct) [PMID 11857081]; RAP2C (IntAct/BioGRID) [PMID 30194290]; RAPGEF1 (BioGRID/HPRD) [PMID 10514505, 30639242]; RAPGEF2 (IntAct) [PMID 10608844]; RAPGEF6 (IntAct/BioGRID) [PMID 30194290, 30442766]; RASA1 (BIND/IntAct/BioGRID/HPRD) [PMID 6092966, 7628625, 9219684, 11389730, 26721396, 34407391]; RASA2 (BioGRID) [PMID 30655611]; RASA4 (BioGRID) [PMID 30655611]; RASAL2 (BioGRID) [PMID 30639242]; RASGRF1 (BioGRID) [PMID 9154803]; RASGRP1 (HPRD) [PMID 9582122]; RASGRP3 (BioGRID) [PMID 11221888]; RASGRP4 (HPRD) [PMID 11880369]; RASIP1 (BioGRID/HPRD) [PMID 15031288]; RASSF1 (IntAct/BioGRID/HPRD) [PMID 10998413, 11857081, 16810318, 18596699, 32814053]; RASSF2 (HPRD) [PMID 12732644].
HRAS interacts with RASSF5 (IntAct/DIP/BioGRID/HPRD) [PMID 9488663, 18596699, 24441586, 24722188]; RBM46 (IntAct) [PMID 32814053]; RCOR3 (IntAct) [PMID 32814053]; RELCH (BioGRID) [PMID 30639242]; RELL1 (BioGRID) [PMID 30639242]; RER1 (IntAct) [PMID 30194290]; RGL1 (IntAct/DIP/BioGRID/HPRD) [PMID 10545207, 20936779, 24441586, 33961781]; RGL2 (IntAct/BioGRID/HPRD) [PMID 8939933, 15031288, 20936779, 34591612, 34591642]; RGL3 (IntAct) [PMID 34591642]; RGL4 (BioGRID/HPRD) [PMID 9154803, 12874025]; RGS12 (BioGRID/HPRD) [PMID 17380122, 30639242]; RGS14 (IntAct/DIP) [PMID 24441586]; RHBDD2 (IntAct/BioGRID) [PMID 30194290]; RHEB (BioGRID) [PMID 15854902]; RHOD (HPRD) [PMID 15187129]; RHOG (BioGRID) [PMID 31871319]; RHPN2 (BioGRID) [PMID 30639242]; RICTOR (BioGRID) [PMID 30442766, 30639242]; RIMKLA (IntAct) [PMID 32814053]; RIN1 (IntAct/DIP/BioGRID/HPRD) [PMID 7862125, 9144171, 15031288, 15886098, 24441586, 28514442 and 3 more]; RIN2 (IntAct/BioGRID) [PMID 34591612]; RIT2 (HPRD) [PMID 10545207]; RMDN1 (IntAct) [PMID 34591642]; RNF115 (BioGRID) [PMID 22315970]; RNF138 (IntAct) [PMID 32814053].
HRAS interacts with RNF185 (IntAct) [PMID 30194290]; ROBO1 (IntAct/BioGRID) [PMID 30194290]; ROCK1 (BioGRID) [PMID 30442766, 30639242]; ROCK2 (BioGRID) [PMID 30442766]; ROR1 (BioGRID) [PMID 30639242]; ROR2 (BioGRID) [PMID 30442766]; RP2 (IntAct/BioGRID) [PMID 30194290, 30639242]; RPL3 (IntAct) [PMID 34591642]; RPL34 (IntAct) [PMID 34591642]; RPL36 (IntAct) [PMID 34591642]; RPL4 (IntAct) [PMID 34591642]; RPL7 (IntAct) [PMID 34591642]; RPS27A (IntAct/BioGRID) [PMID 30194290]; RPS6KA1 (BioGRID) [PMID 30442766]; RRAS (IntAct) [PMID 11857081]; RRAS2 (IntAct) [PMID 11857081]; RRM1 (IntAct) [PMID 34591642]; RSPO3 (BioGRID) [PMID 30655611]; S1PR1 (IntAct/BioGRID) [PMID 28514442]; SAMSN1 (BioGRID) [PMID 30442766]; SAR1A (IntAct) [PMID 34591642]; SARS1 (IntAct/BioGRID) [PMID 34591612]; SBF1 (BioGRID) [PMID 30442766]; SCAMP1 (IntAct/BioGRID) [PMID 30194290, 30639242]; SCAMP2 (BioGRID) [PMID 30639242].
HRAS interacts with SCAMP3 (IntAct/BioGRID) [PMID 30194290]; SCAPER (IntAct) [PMID 32814053]; SCARB1 (IntAct/BioGRID) [PMID 30194290, 30639242]; SCD (IntAct) [PMID 30194290]; SCML1 (BioGRID) [PMID 33961781]; SCP2 (IntAct) [PMID 34591642]; SCRIB (BioGRID) [PMID 30442766, 30639242]; SDC1 (IntAct/BioGRID) [PMID 28514442, 30639242]; SDSL (IntAct/BioGRID) [PMID 34591612]; SEC22B (IntAct/BioGRID) [PMID 30194290]; SEC23IP (IntAct) [PMID 30194290]; SEC61B (IntAct) [PMID 30194290]; SEMA4C (BioGRID) [PMID 30442766]; SENP1 (IntAct) [PMID 30194290]; SEPTIN11 (BioGRID) [PMID 30442766]; SEPTIN5 (BioGRID) [PMID 30442766]; SEPTIN6 (BioGRID) [PMID 30442766]; SEPTIN7 (BioGRID) [PMID 30442766]; SEPTIN8 (BioGRID) [PMID 30442766]; SEPTIN9 (BioGRID) [PMID 30442766]; SF3B2 (IntAct) [PMID 32814053]; SFT2D1 (IntAct/BioGRID) [PMID 30194290]; SGK1 (IntAct/BioGRID) [PMID 28514442]; SH3GL1 (BioGRID) [PMID 30442762]; SH3KBP1 (BioGRID) [PMID 18048363].
HRAS interacts with SHB (BioGRID) [PMID 30639242]; SHISA2 (IntAct) [PMID 30194290]; SHOC2 (IntAct/BioGRID/HPRD) [PMID 10783161, 16301319, 30865892]; SIGLEC6 (BioGRID) [PMID 30639242]; SIRPA (IntAct/BioGRID) [PMID 30194290]; SLC11A2 (BioGRID) [PMID 30639242]; SLC12A2 (IntAct/BioGRID) [PMID 30194290, 30442766, 30639242]; SLC12A4 (BioGRID) [PMID 30442766, 30639242]; SLC12A7 (BioGRID) [PMID 30442766]; SLC16A1 (IntAct/BioGRID) [PMID 30194290, 30442766, 30639242]; SLC16A3 (BioGRID) [PMID 30639242]; SLC19A1 (IntAct/BioGRID) [PMID 30194290]; SLC1A3 (IntAct/BioGRID) [PMID 30194290, 30639242]; SLC1A4 (BioGRID) [PMID 30639242]; SLC1A5 (IntAct/BioGRID) [PMID 30194290, 30442766]; SLC20A2 (BioGRID) [PMID 30639242]; SLC22A4 (BioGRID) [PMID 30639242]; SLC23A2 (IntAct/BioGRID) [PMID 30194290]; SLC25A41 (IntAct/BioGRID) [PMID 26186194, 28514442, 33961781]; SLC26A2 (BioGRID) [PMID 30639242]; SLC26A6 (BioGRID) [PMID 30639242]; SLC29A1 (IntAct/BioGRID) [PMID 30194290, 30639242]; SLC29A2 (BioGRID) [PMID 30639242]; SLC2A3 (BioGRID) [PMID 30442766]; SLC30A1 (IntAct/BioGRID) [PMID 30194290, 30442766, 30639242].
HRAS interacts with SLC30A7 (IntAct/BioGRID) [PMID 30194290]; SLC33A1 (IntAct) [PMID 30194290]; SLC35A2 (BioGRID) [PMID 30639242]; SLC35F2 (BioGRID) [PMID 30639242]; SLC38A1 (IntAct/BioGRID) [PMID 30194290]; SLC38A2 (IntAct/BioGRID) [PMID 30194290]; SLC39A10 (IntAct/BioGRID) [PMID 30194290, 30442766, 30639242]; SLC39A14 (IntAct/BioGRID) [PMID 30194290]; SLC39A6 (IntAct/BioGRID) [PMID 30194290]; SLC3A2 (IntAct/BioGRID) [PMID 30194290, 30442766]; SLC4A2 (IntAct) [PMID 30194290]; SLC4A7 (IntAct/BioGRID) [PMID 30194290, 30442766, 30639242]; SLC5A3 (IntAct/BioGRID) [PMID 30194290]; SLC6A15 (IntAct) [PMID 30194290]; SLC6A9 (BioGRID) [PMID 30639242]; SLC7A1 (IntAct/BioGRID) [PMID 30194290]; SLC7A11 (IntAct/BioGRID) [PMID 30194290, 30639242]; SLC7A5 (IntAct/BioGRID) [PMID 30194290, 30639242]; SLC9A1 (BioGRID) [PMID 30639242]; SLCO4A1 (BioGRID) [PMID 30639242]; SLITRK6 (BioGRID) [PMID 30639242]; SMAD4 (IntAct/BioGRID) [PMID 24412244]; SMARCB1 (IntAct) [PMID 32814053]; SMTN (IntAct) [PMID 34591642]; SNAP23 (IntAct/BioGRID) [PMID 30194290, 30639242].
HRAS interacts with SNAP47 (IntAct) [PMID 30194290]; SNRPE (BioGRID) [PMID 8617731, 9154803]; SNW1 (IntAct) [PMID 32814053]; SNX14 (BioGRID) [PMID 30655611]; SNX17 (IntAct/DIP/BioGRID) [PMID 21512128, 23382219, 30639242]; SNX3 (IntAct/BioGRID) [PMID 30194290, 30639242]; SNX5 (BioGRID) [PMID 30442766]; SNX6 (BioGRID) [PMID 30442766]; SOAT1 (IntAct) [PMID 30194290, 34591642]; SOS1 (BIND/IntAct/DIP/BioGRID/HPRD) [PMID 9447984, 9690470, 11560935, 12628188, 15507210, 17084389 and 5 more]; SOS2 (BIND/HPRD) [PMID 12628188]; SPAG1 (BioGRID) [PMID 30639242]; SPATA24 (IntAct) [PMID 32814053]; SPCS1 (IntAct) [PMID 30194290]; SPCS2 (IntAct) [PMID 30194290]; SPECC1 (BioGRID) [PMID 30639242]; SPRY2 (BioGRID) [PMID 18048363]; SPRY4 (BioGRID) [PMID 30442766, 30639242]; SPTA1 (BioGRID) [PMID 30442766]; SPTAN1 (BioGRID) [PMID 30442766]; SPTBN1 (BioGRID) [PMID 30442766]; SPTBN2 (IntAct) [PMID 30194290]; SRC (IntAct/BioGRID/HPRD) [PMID 12695509, 30194290, 30639242]; SRPRA (IntAct) [PMID 30194290]; SRPRB (IntAct) [PMID 30194290].
HRAS interacts with SSR1 (IntAct) [PMID 30194290]; ST14 (BioGRID) [PMID 30639242]; STAM (IntAct) [PMID 32814053]; STAM2 (IntAct) [PMID 32814053]; STC2 (BioGRID) [PMID 33961781]; STEAP3 (IntAct/BioGRID) [PMID 30194290, 30442766]; STIM1 (IntAct) [PMID 30194290, 32814053]; STK11 (IntAct/BioGRID) [PMID 24412244]; STK38 (BioGRID) [PMID 30655611]; STX12 (IntAct/BioGRID) [PMID 30194290, 30639242]; STX18 (IntAct) [PMID 30194290]; STX19 (IntAct) [PMID 32814053]; STX3 (IntAct/BioGRID) [PMID 30194290, 30442766, 30639242]; STX4 (BioGRID) [PMID 30639242]; STX6 (IntAct) [PMID 30194290]; STX7 (IntAct/BioGRID) [PMID 30194290, 30639242]; STX8 (IntAct) [PMID 30194290]; STXBP3 (IntAct/BioGRID) [PMID 30194290, 30639242]; STXBP6 (IntAct/BioGRID) [PMID 30194290]; SUGT1 (IntAct) [PMID 34591642]; SUSD5 (IntAct/BioGRID) [PMID 30194290]; SYAP1 (IntAct) [PMID 30194290]; SYNCRIP (BioGRID) [PMID 30442762]; SYT7 (BioGRID) [PMID 30639242]; SYTL4 (IntAct/BioGRID) [PMID 30194290, 30442766, 30639242].
HRAS interacts with TACC1 (IntAct) [PMID 30194290]; TACSTD2 (BioGRID) [PMID 30639242]; TADA3 (IntAct) [PMID 32814053]; TAOK3 (BioGRID) [PMID 30442766]; TBC1D10A (BioGRID) [PMID 30639242]; TBC1D10B (BioGRID) [PMID 30639242]; TBC1D24 (BioGRID) [PMID 30639242]; TERF1 (IntAct) [PMID 32814053]; TERF2IP (IntAct) [PMID 18596699]; TEX12 (IntAct) [PMID 32814053]; TEX35 (IntAct) [PMID 32814053]; TFAM (IntAct/BioGRID) [PMID 30194290]; TFRC (IntAct/BioGRID) [PMID 30194290, 30442766, 30639242]; THBD (BioGRID) [PMID 30639242]; THEM4 (IntAct) [PMID 32814053]; TIAM1 (IntAct/BioGRID/HPRD) [PMID 12134164, 30194290]; TIGD5 (IntAct/BioGRID) [PMID 28514442, 33961781]; TLR2 (HPRD) [PMID 15496409]; TLR6 (BioGRID) [PMID 30655611]; TLR9 (HPRD) [PMID 12867418]; TMED8 (IntAct) [PMID 30194290]; TMEM115 (IntAct) [PMID 30194290]; TMEM161A (IntAct/BioGRID) [PMID 30194290]; TMEM165 (IntAct/BioGRID) [PMID 30194290]; TMEM185A (IntAct/BioGRID) [PMID 26186194, 28514442, 33961781].
HRAS interacts with TMEM230 (IntAct/BioGRID) [PMID 30194290]; TMEM237 (IntAct/BioGRID) [PMID 30194290]; TMEM51 (IntAct/BioGRID) [PMID 30194290, 30639242]; TMEM87A (IntAct/BioGRID) [PMID 30194290]; TMPO (IntAct) [PMID 30194290]; TMTC1 (IntAct) [PMID 32814053]; TMX1 (IntAct) [PMID 30194290]; TMX4 (IntAct) [PMID 30194290]; TNFAIP8 (IntAct) [PMID 30194290]; TNIK (BioGRID) [PMID 30442766]; TNPO3 (IntAct/BioGRID) [PMID 34591612]; TOMM22 (IntAct) [PMID 30194290]; TOR1AIP1 (IntAct) [PMID 30194290]; TOR1AIP2 (IntAct) [PMID 30194290]; TP53 (BioGRID) [PMID 21041410]; TP53I11 (IntAct) [PMID 30194290]; TP73 (HPRD) [PMID 16436381]; TPD52L2 (IntAct/BioGRID) [PMID 30194290, 30442766]; TPR (BioGRID) [PMID 22939629]; TRAF7 (BioGRID) [PMID 34215617]; TRIM23 (IntAct) [PMID 32814053]; TRIM69 (IntAct) [PMID 32814053]; TRIP11 (IntAct) [PMID 30194290]; TRPM4 (BioGRID) [PMID 30639242]; TRPM7 (BioGRID) [PMID 30639242].
HRAS interacts with TRPV2 (BioGRID) [PMID 30442766]; TSNAX (IntAct) [PMID 32814053]; TTC1 (BioGRID/HPRD) [PMID 12748287]; TTC21A (BioGRID) [PMID 30655611]; TTC23L (IntAct) [PMID 32814053]; TTC28 (BioGRID) [PMID 30655611]; TUBB3 (BioGRID) [PMID 30442766]; TUBGCP4 (IntAct) [PMID 32814053]; TULP3 (IntAct/BioGRID) [PMID 30194290]; UACA (IntAct/BioGRID) [PMID 30194290, 30639242]; UBE2J1 (IntAct) [PMID 30194290]; UBE3B (BioGRID) [PMID 30655611]; UBE4B (BioGRID) [PMID 30655611]; UBIAD1 (IntAct/BioGRID) [PMID 30518913, 30639242]; UBXN4 (IntAct) [PMID 30194290]; UBXN6 (BioGRID) [PMID 30639242]; UBXN8 (IntAct) [PMID 30194290]; UMPS (IntAct/BioGRID) [PMID 34591612]; UNC5B (BioGRID) [PMID 30639242]; UPF1 (BioGRID) [PMID 30442762]; UPP1 (IntAct) [PMID 34591642]; USE1 (IntAct) [PMID 30194290]; USF1 (IntAct) [PMID 32814053]; USH1G (IntAct) [PMID 32814053]; USP29 (BioGRID) [PMID 30655611].
HRAS interacts with USP32 (BioGRID) [PMID 30639242]; USP33 (IntAct) [PMID 30194290]; USP42 (BioGRID) [PMID 30655611]; USP43 (BioGRID) [PMID 30639242]; USP53 (BioGRID) [PMID 30639242]; USP6NL (IntAct/BioGRID) [PMID 30194290, 30639242]; UXS1 (BioGRID) [PMID 33961781]; VAMP2 (IntAct/BioGRID) [PMID 30194290, 30639242]; VAMP3 (IntAct/BioGRID) [PMID 30194290, 30442766]; VAMP7 (IntAct/BioGRID) [PMID 30194290, 30639242]; VAMP8 (BioGRID) [PMID 30442766, 30639242]; VANGL1 (IntAct/BioGRID) [PMID 30194290, 30639242]; VAPA (IntAct) [PMID 30194290]; VAPB (IntAct) [PMID 30194290]; VAT1 (BioGRID) [PMID 30639242]; VAV1 (HPRD) [PMID 8554611]; VDAC3 (IntAct/BioGRID) [PMID 28514442, 33961781]; VKORC1L1 (IntAct) [PMID 30194290]; VPS11 (IntAct) [PMID 32814053]; VPS37A (IntAct) [PMID 32814053]; VPS45 (IntAct/BioGRID) [PMID 30194290]; VPS51 (BioGRID) [PMID 30639242]; VPS54 (IntAct) [PMID 30194290]; VRK2 (IntAct) [PMID 30194290]; WASF2 (BioGRID) [PMID 30639242].
HRAS interacts with WASL (BioGRID) [PMID 30639242]; WDR20 (IntAct) [PMID 30194290]; WDR44 (BioGRID) [PMID 30442766]; WDR6 (IntAct) [PMID 30194290]; WDR75 (IntAct) [PMID 34591642]; WDR76 (BioGRID) [PMID 30655611]; WDR77 (BioGRID) [PMID 30442766]; WLS (BioGRID) [PMID 30639242]; WT1 (IntAct) [PMID 32814053]; WWP1 (BioGRID) [PMID 30639242]; XPO5 (IntAct/BioGRID) [PMID 34591612]; XPO7 (IntAct/BioGRID) [PMID 34591612]; YBX3 (BioGRID) [PMID 30442762]; YES1 (IntAct/BioGRID) [PMID 30194290, 30639242]; YIF1A (IntAct) [PMID 30194290]; YKT6 (IntAct/BioGRID) [PMID 30194290, 30442766]; ZBTB10 (BioGRID) [PMID 30655611]; ZBTB12 (HPRD) [PMID 8939933]; ZBTB14 (IntAct) [PMID 32814053]; ZCCHC3 (BioGRID) [PMID 30442762]; ZDHHC18 (IntAct/BioGRID) [PMID 30194290]; ZDHHC20 (IntAct/BioGRID) [PMID 30194290]; ZDHHC23 (BioGRID) [PMID 33961781]; ZDHHC5 (IntAct/BioGRID) [PMID 30194290, 30639242]; ZFPL1 (IntAct/BioGRID) [PMID 30194290].
HRAS interacts with ZHX2 (BioGRID) [PMID 11205744, 15824104, 17533377]; ZNF436 (IntAct) [PMID 32814053].
HRAS is in a complex with ABL2 (CORUM) [PMID 15886098]; AURKA (CORUM) [PMID 28177880]; DGKZ (CORUM) [PMID 11257115]; RAF1 (CORUM) [PMID 9253109, 16364920, 17097148, 28177880]; RASGRP1 (CORUM) [PMID 11257115]; RIN1 (CORUM) [PMID 15886098]; SOS1 (IntAct) [PMID 9690470, 12628188, 14681455, 15507210, 15689573, 24550516 and 1 more].